Organism: Homo sapiens
Source: miEAA, GO Annotations indirect mature

microRNAs (39):
- hsa-miR-1293
- hsa-miR-136-5p
- hsa-miR-140-3p
- hsa-miR-148b-5p
- hsa-miR-17-5p
- hsa-miR-1827
- hsa-miR-1910-3p
- hsa-miR-2467-3p
- hsa-miR-3180-5p
- hsa-miR-3192-5p
- hsa-miR-34b-3p
- hsa-miR-3612
- hsa-miR-3614-5p
- hsa-miR-363-5p
- hsa-miR-3929
- hsa-miR-4251
- hsa-miR-4257
- hsa-miR-4277
- hsa-miR-4303
- hsa-miR-4329
- hsa-miR-4478
- hsa-miR-4483
- hsa-miR-4722-5p
- hsa-miR-485-5p
- hsa-miR-490-3p
- hsa-miR-539-5p
- hsa-miR-593-5p
- hsa-miR-6165
- hsa-miR-650
- hsa-miR-6500-3p
- hsa-miR-6511a-5p
- hsa-miR-6745
- hsa-miR-6756-5p
- hsa-miR-6761-5p
- hsa-miR-6766-5p
- hsa-miR-6874-3p
- hsa-miR-6884-5p
- hsa-miR-7851-3p
- hsa-miR-891a-3p

microRNA set: positive regulation of peptidyl-serine dephosphorylation (GO:1902310)
